GO term: regulation of intestinal D-glucose absorption
Species: Bos taurus
Database: Gene Ontology annotations
Description: Any process that modulates the frequency, rate or extent of intestinal D-glucose absorption.
Identifier: GO:1903985
Parent terms: is a regulation of intestinal absorption
Regulates: regulates intestinal D-glucose absorption
Aspect: biological process
Evidence codes: IEA electronic annotation; ISS sequence or structural similarity

Genes annotated directly (3):
- A0A3Q1M3R3: involved in, IEA
- CLDN15 (claudin 15): involved in, IEA; ISS
- CLDN2 (claudin 2): involved in, ISS
